# extracellular matrix disassembly

Organism: Sus scrofa
Source: Gene Ontology annotations
Aspect: biological process
Evidence codes: IBA biological aspect of ancestor; IEA electronic annotation

A process that results in the breakdown of the extracellular matrix.

Genes annotated directly (1):
- KLK5 (kallikrein related peptidase 5): involved in, IBA

Genes annotated directly: involved in, IEA (10):
- ADAMTS15 (ADAM metallopeptidase with thrombospondin type 1 motif 15)
- ADAMTS5 (ADAM metallopeptidase with thrombospondin type 1 motif 5)
- EXOC8 (exocyst complex component 8)
- FLOT1 (flotillin 1)
- KIF9 (kinesin family member 9)
- LAMC1 (laminin subunit gamma 1)
- MMP13 (matrix metallopeptidase 13)
- MMP2 (matrix metallopeptidase 2)
- MMP9 (matrix metallopeptidase 9)
- NOXO1 (NADPH oxidase organizer 1)

Further genes annotated to more specific terms (1):
CTSS

Identifier: GO:0022617
Parent terms: is a cellular component disassembly; is a extracellular matrix organization
Child terms with annotated genes: basement membrane disassembly (1)
